Organism: Homo sapiens
Source: ChEA3, ARCHS4 co-expression library
Content: the 300 genes whose expression follows the factor's most closely across public RNA-seq samples

Co-expressed genes (300):
SBNO2 SPI1 C5AR1 PILRA BCL3 OSCAR HCK LILRB2 SLC15A3 TNFRSF1B VASP TYROBP EFHD2 CTSZ ARAP1 PLEKHO2 GRN TYMP SLC43A2 CYBA TCIRG1 OGFR SIRPA CD68 NCF2
LILRB3 FCGRT TNIP1 EMILIN2 PPP1R18 ARRB2 ITGB2 GRINA EHBP1L1 ITGAX EHD1 MAN2B1 CCR1 IFI30 ZYX TNFRSF1A UNC93B1 FGR PSAP SLC16A3 AP5B1 MYO9B PIM3 ZBTB7B GMIP
MGAT1 LRP10 SOCS3 HK3 NFKB2 LRRC25 LAMP1 NADK ADAM8 FMNL1 CYTH4 ACSL1 NCF1C SIGLEC9 METRNL SRC LILRA6 CD14 STK40 RXRA RARA LITAF TGFB1 SECTM1 PFKFB3
GNAI2 NFAM1 GRAMD1A RIN3 PRKCD HLX FOSL2 RNF19B PTAFR MYO1F WAS ELF4 TLR2 TFE3 ABCD1 TRIM25 CHMP4B PLAUR TLR8 LYN PLEKHM2 CTSS AMPD3 CEBPD NCF4
ALOX5 GNB2 ZDHHC18 DOK3 SLC6A6 FPR1 MAP3K11 CTSD LILRB4 LGALS9 ABTB1 NCF1 TNFAIP2 RAPGEF1 PIK3R5 CTSB LAPTM5 RAB35 NINJ1 MMP9 GAA FBRS ZNF865 NCF1B FTH1
SIGLEC5 CEACAM3 PHC2 LILRA3 CREG1 GPSM3 IFNGR2 THEMIS2 IL6R CAPG STAT6 RHOG ELL SH3BP1 BRI3 SHKBP1 MAPKAPK2 TOM1 AQP9 ADGRG3 RAB5C FCER1G LSP1 MAFK CHST15
ADGRE2 PLEKHO1 ICAM1 CFP FCGR3A ADGRE5 CCR5 HLA-B FPR2 MBOAT7 IMPDH1 FAM157A LILRB1 SIPA1 RELT TNFRSF14 HLA-A SH3BP2 NUCB1 ZNF787 S100A11 IL17RA ARHGEF2 MMP25 PPIF
MVP ATP6V0C ARHGAP27 CXCR1 CYBB CSF3R RELB PLCB2 R3HDM4 RAB43 TICAM1 SQOR NLRC4 C1QA ANXA11 RPS6KA1 NPL MCL1 FRAT1 NAMPT TLR4 TNFRSF10C ACP5 IL4R SMAP2
GRK2 SPHK1 STAB1 CLCN7 LHFPL2 IGF2R NBEAL2 S100A9 UBALD2 ADGRE3 MAP3K3 IL1RN RASGRP4 SDF4 GLT1D1 PARP10 TBXAS1 PLBD1 HLA-C PTPRJ ATG16L2 SIGLEC14 GRK6 TBC1D2 IER3
TSPO TMEM259 XPO6 FERMT3 LILRA5 DHX34 CD300LB GM2A TFEB KCNQ1 STXBP2 SIRPB1 SIRPB2 ZNF467 MED25 DYSF CHST11 C1QC GPR84 STK10 SLC49A3 IGSF6 CLEC7A SIGLEC1 LILRA2
PNPLA6 CYP27A1 CD163 CXCR2 LCP2 ARL8A FLVCR2 TREM1 HMOX1 ARHGAP4 MXD1 MAFB PPP1R12C MARK2 CSF1R TNFSF13 CSK SLC12A9 CLEC4E FURIN HCLS1 RAB7B HRH2 THBD CSNK1G2
CTSL TOR4A PTPN6 DPEP2 FFAR2 VPS37C B4GALT5 PPP1R9B MSRB1 ITGAM AP5Z1 CTDSP1 NR1H3 LIMK2 PROK2 PGAP6 JDP2 MAP7D1 LFNG FRAT2 IRF5 FUCA1 SLC7A7 WDR81 P2RY13

Transcription factor: CEBPB (CCAAT enhancer binding protein beta)
